# PMC6943935 F3

Organism: Homo sapiens
Source: Enrichr library PFOCR Pathways 2023
Set type: genes read from a pathway figure of a published paper
Resource: https://pfocr.wikipathways.org/

Genes (9):
- BCL10 (BCL10 immune signaling adaptor)
- CARD14 (caspase recruitment domain family member 14)
- CCL20 (C-C motif chemokine ligand 20)
- EGFR (epidermal growth factor receptor)
- LRIG1 (leucine rich repeats and immunoglobulin like domains 1)
- SOS1 (SOS Ras/Rac guanine nucleotide exchange factor 1)
- SYK (spleen associated tyrosine kinase)
- TRAF4 (TNF receptor associated factor 4)
- TRAF6 (TNF receptor associated factor 6)

Study: PMC6943935
